Organism: Drosophila melanogaster
Source: Gene Ontology annotations
Aspect: molecular function
Evidence codes: IDA direct assay; IEA electronic annotation; IPI physical interaction

Genes annotated directly (4):
- boss: enables, IPI with sev (part of sevenless signaling pathway) PMID:1857416; IDA (part of sevenless signaling pathway; part of activation of transmembrane receptor protein tyrosine kinase activity; has input sev) PMID:7680109; IDA PMID:9472002; IEA
- drk (downstream of receptor kinase): enables, IDA (part of sevenless signaling pathway; part of R7 cell fate commitment) PMID:20980384; IPI with sev PMID:7781603; IPI with sev PMID:8462098
- Socs36E (Suppressor of cytokine signaling at 36E): enables, IDA (part of regulation of sevenless signaling pathway; part of negative regulation of R7 cell differentiation) PMID:20980384
- Dab (Disabled): enables, IPI with sev PMID:9671493

GO term: sevenless binding
Binding to a sevenless (sev) protein, a receptor tyrosine kinase.
Identifier: GO:0005118
Synonyms: sev binding
Parent terms: is a signaling receptor binding
